Organism: Homo sapiens
Source: Enrichr library IDG Drug Targets 2022
Set type: protein targets of a drug or compound
Resource: https://drugcentral.org/

Genes (9):
GRIN3A, KCNH2, OPRD1, OPRK1, OPRM1, SIGMAR1, SLC22A1, SLC6A3, SLC6A4

Gene set: Pethidine
